Organism: Mus musculus
Source: Gene Ontology annotations
Aspect: cellular component
Evidence codes: IEA electronic annotation; ISO sequence orthology

Genes annotated directly (3):
- Hmgb1 (high mobility group box 1): part of, IEA; ISO
- Itgav (integrin alpha V): part of, IEA; ISO
- Itgb3 (integrin beta 3): part of, IEA; ISO

GO term: alphav-beta3 integrin-HMGB1 complex
A protein complex that consists of an alphav-beta3 integrin complex bound to high mobility group box 1 protein.
Identifier: GO:0035868
Synonyms: alphav-beta3 integrin-high mobility group box 1 complex
Parent terms: is a plasma membrane protein complex
